protection from non-homologous end joining at telomere
Rattus norvegicus, Gene Ontology annotations

A process that prevents non-homologous end joining at telomere, thereby ensuring that telomeres do not fuse.

Identifier: GO:0031848
Synonyms: protection from NHEJ-mediated telomere fusion
Parent terms: is a telomere maintenance in response to DNA damage; part of telomere capping
Aspect: biological process
Evidence codes: IBA biological aspect of ancestor; IEA electronic annotation; ISO sequence orthology; ISS sequence or structural similarity

Genes annotated directly (5):
- Nbn (nibrin): involved in, ISS; ISO
- Acd (ACD, shelterin complex subunit and telomerase recruitment factor): involved in, ISO
- Dclre1b (DNA cross-link repair 1B): involved in, ISS; IEA; ISO
- Terf2ip (TERF2 interacting protein): involved in, IBA
- Terf2 (telomeric repeat binding factor 2): acts upstream of or within, ISO | involved in, IEA; IBA; ISO

Shown not to apply (1):
- Terf2ip : involved in, ISS; ISO
